Organism: Candida albicans SC5314
Source: Gene Ontology annotations
Aspect: biological process
Evidence codes: IEA electronic annotation

Genes annotated directly (1):
- LHP1 (Lhp1p): acts upstream of or within, IEA

GO term: tRNA folding
The process of assisting in the folding of tRNAs into the correct tertiary structure.
Identifier: GO:0061818
Parent terms: is a RNA folding
